Organism: Mus musculus
Source: CellMarker 2.0
Tissue: Spleen
Condition: normal

Marker genes (5):
- Ccr7 (C-C motif chemokine receptor 7): experiment (PMID 33139915)
- Dapl1 (death associated protein-like 1): experiment (PMID 33139915)
- Igfbp4 (insulin-like growth factor binding protein 4): experiment (PMID 33139915)
- Lef1 (lymphoid enhancer binding factor 1): experiment (PMID 33139915)
- Sell (selectin, lymphocyte): experiment (PMID 33139915)

Cell type: Naive T cell, Spleen
Cell Ontology: CL:0000898
Papers: Intravenous nanoparticle vaccination generates stem-like TCF1 + neoantigen-specific CD8 + T cells. Nature immunology 2020 (PMID 33139915)
